Organism: Homo sapiens
Source: Harmonizome dataset GO Biological Process Annotations 2023
Set type: biological process
Association: gene-biological process associations from curated gene annotations
Measurement: association by literature curation

Genes (30):
- FCRL3 (Fc receptor like 3)
- AMH (anti-Mullerian hormone)
- TFRC (transferrin receptor)
- GPR183 (G protein-coupled receptor 183)
- CD81 (CD81 molecule)
- CD38 (CD38 molecule)
- TNFRSF4 (TNF receptor superfamily member 4)
- IRS2 (insulin receptor substrate 2)
- NCKAP1L (NCK associated protein 1 like)
- IL21 (interleukin 21)
- PTPRC (protein tyrosine phosphatase receptor type C)
- TNFSF13B (TNF superfamily member 13b)
- IL7 (interleukin 7)
- IL4 (interleukin 4)
- MEF2C (myocyte enhancer factor 2C)
- CD74 (CD74 molecule)
- SASH3 (SAM and SH3 domain containing 3)
- BST1 (bone marrow stromal cell antigen 1)
- CD40 (CD40 molecule)
- TNFRSF13C (TNF receptor superfamily member 13C)
- CD320 (CD320 molecule)
- BCL2 (BCL2 apoptosis regulator)
- NFATC2 (nuclear factor of activated T cells 2)
- EPHB2 (EPH receptor B2)
- TIRAP (TIR domain containing adaptor protein)
- CHRNB2 (cholinergic receptor nicotinic beta 2 subunit)
- TLR9 (toll like receptor 9)
- VAV3 (vav guanine nucleotide exchange factor 3)
- IL2 (interleukin 2)
- CLCF1 (cardiotrophin like cytokine factor 1)

Set: positive regulation of B cell proliferation
Any process that activates or increases the rate or extent of B cell proliferation. (Gene Ontology, GO_0030890)
Link: http://amigo.geneontology.org/amigo/term/GO_0030890
